microRNA set: ZNF207
Species: Homo sapiens
Database: miEAA, NPInter mature

microRNAs (60):
- hsa-miR-1-3p
- hsa-miR-1208
- hsa-miR-127-3p
- hsa-miR-1304-5p
- hsa-miR-1322
- hsa-miR-134-5p
- hsa-miR-151a-3p
- hsa-miR-17-3p
- hsa-miR-181a-3p
- hsa-miR-181b-3p
- hsa-miR-181b-5p
- hsa-miR-181c-3p
- hsa-miR-181d-5p
- hsa-miR-1909-3p
- hsa-miR-19b-1-5p
- hsa-miR-19b-2-5p
- hsa-miR-203a-3p
- hsa-miR-206
- hsa-miR-20b-3p
- hsa-miR-21-3p
- hsa-miR-2115-3p
- hsa-miR-218-1-3p
- hsa-miR-219a-5p
- hsa-miR-223-3p
- hsa-miR-2276-3p
- hsa-miR-23a-3p
- hsa-miR-30e-3p
- hsa-miR-3134
- hsa-miR-3197
- hsa-miR-3200-3p
- hsa-miR-323a-3p
- hsa-miR-329-3p
- hsa-miR-338-3p
- hsa-miR-34c-3p
- hsa-miR-361-3p
- hsa-miR-377-3p
- hsa-miR-4257
- hsa-miR-4262
- hsa-miR-4280
- hsa-miR-4307
- hsa-miR-4325
- hsa-miR-452-3p
- hsa-miR-485-3p
- hsa-miR-486-3p
- hsa-miR-488-3p
- hsa-miR-491-3p
- hsa-miR-499a-3p
- hsa-miR-543
- hsa-miR-549a-3p
- hsa-miR-568
- hsa-miR-576-3p
- hsa-miR-582-3p
- hsa-miR-590-3p
- hsa-miR-609
- hsa-miR-613
- hsa-miR-653-5p
- hsa-miR-656-3p
- hsa-miR-6884-5p
- hsa-miR-758-3p
- hsa-miR-892a
